nhr-84 (Nuclear Hormone Receptor family) (part 1 of 3)
Caenorhabditis elegans, TF2DNA, genes with a predicted binding site upstream

Predicted targets (8552):
clip-1, Y71F9B.13, F35E12.9, lap-2, mec-4, hrpa-1, clec-241, F43C1.7, C35E7.9, old-2, saeg-2, F58A6.2, C16D9.9, odr-2, cku-70, cyp-13A11, W10C8.6, cnx-1, dhc-3, R10E8.6, ppcd-1, F18A11.3, lite-1, Y57E12AR.1, acs-25,
Y27F2A.8, C36B1.11, C15H9.9, cbd-1, cpna-1, W03D8.9, ugt-13, srt-37, fnip-2, hda-1, sri-43, W08A12.2, F08G12.1, bus-1, mrpl-24, M176.5, nspd-4, pid-1, H05L14.2, Y42H9AR.4, ham-2, C27B7.6, mlst-8, ins-18, ZK418.10,
R11F4.1, col-177, sshk-1, srz-37, srz-74, hlh-11, K10B3.5, K07A1.10, Y37A1A.3, cest-1.1, W06G6.15, Y4C6A.3, nhx-1, mrg-1, T06G6.8, C45B11.2, ugt-60, fbxb-111, mlc-5, adbp-2, C34F11.5, pals-16, clec-225, rsd-3, fbxb-95,
R13H4.2, tat-3, ttc-17, srh-284, fbxb-91, math-19, guk-1, ptr-3, gmd-2, C05D2.8, cutl-6, F15G9.1, B0495.9, acd-3, smg-2, sur-6, alg-2, Y47G6A.21, cyp-33D1, ZC373.5, T28H11.8, W08F4.1, srbc-24, nspf-2, E02H4.2,
fbxb-52, cec-7, C17D12.9, T21E8.4, E04F6.8, C50B8.5, F16H6.10, R07A4.2, ZK287.1, ptc-2, F45D11.5, F18H3.1, otpl-6, ram-2, gcy-7, ugt-14, memb-1, fut-5, K11E8.7, hsp-70, acr-17, Y42H9AR.1, flap-1, R193.1, daf-31,
dbd-8, fkb-3, T23F4.5, melo-2, mrpl-18, mop-25.3, pigl-1, cpin-1, F38H12.5, subs-4, scrm-4, srh-237, Y22D7AR.3, gst-2, T08D2.4, prdx-3, C16D9.8, dgn-1, pigc-1, sbsp-1, taf-7.2, T14B4.3, F02H6.6, T05H4.11, F07G11.2,
str-111, T05G5.1, F11C7.6, mrps-18.C, hid-1, C15B12.9, T04A6.5, H39E23.2, srh-95, cpx-2, C39B10.5, cest-27, aat-7, C50H11.13, C13C4.7, math-29, F18E9.7, T26E3.4, E02C12.8, tag-322, ZK899.6, F16G10.8, F10G7.5, C05C12.6, ztf-2,
col-110, W08G11.3, C48B4.6, Y43F8B.7, pnn-1, fbxa-43, inx-11, T16G12.1, Y37H2C.1, C53D6.8, F13E9.9, pbs-6, F53E10.6, F28E10.1, swp-1, rml-4, clec-249, cyp-32B1, dvc-1, W09B6.5, R07E5.5, hlh-34, Y48G1A.1, F38B2.6, K03A11.1,
sma-1, F26G1.3, nhr-167, T02H6.8, srz-56, F53B1.3, srh-23, srlf-19, K07C5.13, enpp-1, M04C9.3, K10G6.9, fbxa-17, dhs-28, str-257, Y45G5AM.9, Y71G10AR.4, flp-33, Y71G12B.25, isy-1, B0410.1, str-254, cdr-4, Y38E10A.8, mdt-29,
R02E12.5, srw-117, ndua-12, srab-4, mmcm-1, T28D6.5, dsb-2, mcm-3, M176.11, rom-5, srv-7, ifet-1, lact-8, cutl-27, T22B3.3, M02B7.2, W05H7.1, rgs-7, nlp-45, D1086.7, rsl-24D1, esyt-2, srh-244, F56A4.4, C27D8.1,
T09E11.12, tbc-11, tbb-4, ZK418.11, ZC395.11, aakg-2, ugt-34, nkat-3, K02D10.8, nhr-165, clec-210, sir-2.2, mihp-1, sig-7, F01D5.8, glb-9, his-17, T01B10.5, fbxa-194, col-122, epg-9, crn-5, fbxc-33, srh-83, svct-1,
F41G3.21, T05C12.15, C18E3.4, elo-5, F38A1.13, hacl-1, sygl-1, nsy-4, ifa-4, penr-1, W02A2.9, ttr-11, Y105C5B.23, str-153, ZK856.18, cyn-3, C10C6.7, afmd-1, K07F5.12, C04E12.4, Y58A7A.5, B0464.6, F48F7.5, C07G1.6, col-180,
spcs-2, F46E10.3, kars-1, srbc-62, mpdu-1, atln-1, F55G7.5, irld-62, C04A11.2, Y4C6A.4, K12C11.1, srw-109, rbm-7, flp-1, W02H5.9, C45E5.1, K12D12.5, F40F8.1, mrp-8, D2096.7, H06H21.11, ugt-65, srw-41, Y39A3CR.5, Y57G11C.1131,
srxa-13, F12E12.6, ugt-63, K06H7.1, F42G2.5, F54D8.6, T03F1.6, tag-272, Y105C5A.1272, C17H11.4, lgc-49, F40E10.5, nlp-28, C24H10.3, gtf-2H2C, F35A5.2, Y45F10A.7, rpl-37.2, slcr-46.3, spig-11, trim-21, skr-12, png-1, dct-17, F16F9.4,
K03B4.8, Y54G2A.52, fbxc-5, Y65B4A.8, sup-18, thn-1, C48B4.11, puf-11, T12G3.2, Y80D3A.16, T01C1.4, Y49F6A.5, T06G6.3, wago-1, F18A11.5, ZK546.4, dph-5, ttll-4, C37A5.6, srw-68, C29G2.2, F10E9.10, col-137, mspn-1, F22E5.20,
arrd-23, vha-3, perm-2, pcbd-1, gna-2, T10E9.2, T22B7.4, dach-1, sep-1, F58E6.8, cct-1, F52C6.4, C14C6.2, nsph-4.2, C14B4.2, lido-16, pfd-6, dmsr-15, srz-43, srg-14, dsl-5, Y46D2A.2, F53H2.3, lgc-40, Y73B3B.1,
Y79H2A.3, ppw-1, fbxa-133, srbc-9, C15C8.4, fog-1, ctsa-3.2, R02F2.8, ZC13.1, F36H2.5, ZK1225.4, mpz-5, ceh-23, tgt-2, F56C9.3, argk-1, C05C10.8, dhs-9, F47B3.2, dbd-15, ZK1193.3, polh-1, ora-1, T23H2.3, srh-159,
ncap-1, Y49F6B.13, fbxc-38, slc-46A, F58F9.10, R12E2.7, Y105C5A.1274, scrt-1, lpin-1, irld-58, tmc-2, ppfr-1, nlp-47, let-19, C50E3.15, Y102A5C.27, clec-34, Y71H2AM.1, VW02B12L.2, Y54F10BM.6, mfsd-6, fkb-6, tiar-1, R01H2.7, F31F7.1,
ZC250.5, cdc-42, nhr-264, srbc-26, lec-1, K11H12.4, oac-15, col-34, C43H6.4, C01A2.9, F46A8.11, sprr-2, srxa-14, Y69H2.10, Y105C5B.11, slc-25A26, idpp-12, T24B8.3, str-247, unc-58, mtpn-1, W07G4.5, srx-78, F11A5.16, fbxa-156,
C25E10.12, chpf-2, K07H8.11, flh-2, cts-1, gba-3, C18D1.2, srh-7, elc-1, Y44E3A.1, E03H12.9, nlp-76, rac-2, ZC434.4, rtcb-1, K07F5.7, his-45, nhr-86, K06A9.2, his-32, ZC204.12, spp-4, srd-5, Y92H12BL.4, tftc-1,
Y57A10A.31, arx-7, elo-8, str-39, haf-6, F42A6.6, gln-1, Y45F3A.1, pign-1, nlp-119, hrg-7, nsun-4, W03G9.10, srsx-11, ech-2, lgg-3, Y73F8A.14, unc-36, deb-1, unc-8, T22A3.6, irld-45, gly-5, emb-1, ZC239.22,
spsp-1, rpom-1, cec-8, T26H5.10, F27C1.13, nxf-2, sre-37, pqn-20, cepr-104.3, npax-4, Y54G2A.41, str-8, sru-4, F54H12.8, prmt-1, nlp-48, C29F5.1, acbp-6, srx-112, C27A7.9, AC3.5, B0310.2, T23G5.3, F41G3.3, F26H11.4,
sri-1, F58E6.11, osm-10, srt-1, F14H12.6, ech-8, rpl-22, srz-18, R08E5.4, srlf-11, C33H5.16, C56C10.6, irld-37, fbxb-108, wago-2, vit-4, K11H12.9, fbxb-46, mom-2, C11D2.4, dct-6, F35H12.6, nhr-211, F49E11.7, tmem-138,
M01G12.14, fbxb-83, C55B6.1, hpa-2, Y40A1A.2, T07E3.2, gly-14, Y26G10.1, srh-180, inx-2, ZC15.10, C53D5.3, nhr-207, str-226, epg-3, abu-10, F46A8.8, F27D4.4, Y59E9AR.1, C10E2.1, F44E7.9, F47E1.1, sru-17, B0222.1, T16D1.1,
lpr-2, F13H8.8, F40H6.5, T10E9.6, Y50D7A.13, gfat-2, hach-1, fbxb-45, tres-1, F36D4.5, F32D8.5, tsp-15, B0244.15, F53A2.3, ZK381.58, cest-25, Y106G6E.8, srh-185, F55F8.8, npp-22, ddn-1, T08G5.3, tre-3, B0205.10, R11A5.3,
sst-20, T05B9.2, mig-23, C49F5.6, ZK131.11, F41H8.2, T19C3.4, F33E2.10, pxmp-4, set-1, Y43F8B.14, his-18, C14B1.2, gex-4, T11F9.1, lgc-17, D2030.8, ada-2, F37B12.1, ugt-30, sut-1, cids-1, asg-2, sdpn-1, T22C1.11,
gck-1, clec-165, ifta-2, B0379.6, F55H12.3, gei-17, grk-1, uaf-1, srsx-3, ZK783.7, B0403.5, F57G12.1, spe-12, sek-5, T19H5.4, irg-3, C03C10.9, T16A9.5, tkr-2, F54D5.9, kel-20, mct-4, C14A6.8, nsph-4.3, C04F12.12,
msp-55, slc-25A21, F46B3.9, T19C4.24, T06H11.5, H35B03.2, F35F10.1, pugs-8, F55F3.4, nhr-156, srw-136, dys-1, E04F6.9, fbxa-59, Y41E3.461, fil-2, Y41G9A.5, nxf-1, sra-33, mps-3, srh-236, smg-4, K09D9.3, T14G12.11, ZK662.2,
Y71A12B.12, W03F9.1, ptr-11, Y71F9B.15, mdh-1, clpr-2, zeel-1, nrde-4, cope-1, srh-222, srw-100, W02D9.6, lgc-37, fbxb-32, lurp-4, col-176, srx-105, T27E7.9, Y116A8C.24, znfx-1, C47E12.9, Y106G6D.8, nspg-7.1, srx-12, htrl-1,
lgc-25, acdh-1, zmp-1, col-104, ttr-54, clec-41, Y116A8B.4, F49D11.2, acly-1, F39C12.1, C46C11.3, T02H6.6, ugt-19, apl-1, F29B9.7, T26C5.4, bltp-3B, F44E5.1, T20F7.3, C18H7.13, Y61A9LA.10, clec-260, F15A4.2, ZK177.1, T04F8.7,
dlhd-1, cogc-2, egal-1, glb-15, lsy-12, citk-2, Y79H2A.12, nhr-185, K03H9.1, str-81, Y51H7BR.4, ZK697.14, Y39B6A.3, bgnt-1.8, T26A5.6, pha-2, Y60C6A.2, dhsl-4, skih-2, F35E2.2, srw-60, snet-1, chn-1, str-28, Y57G11C.41,
Y105C5B.15, spe-57, ddr-1, tbc-12, rege-1, F55C9.14, C14B9.10, kqt-2, clec-183, F54C9.3, F23A7.1, W02H3.1, mett-10, col-47, fbxa-223, W06A11.1, hrg-11.2, nep-13, pde-5, sdz-37, F22D6.9, srw-87, spin-1, Y75B8A.8, srr-5,
F36H9.4, F20D12.7, cpb-1, F45C12.9, C14E2.4, ZC308.4, glr-10, F23H11.5, C43C3.4, M04F3.5, mip-2, F58F9.8, Y105C5A.17, spin-2, T12D8.10, rpl-11.2, Y55F3AR.2, srw-122, clec-126, Y57G11C.1142, F54E2.4, ftn-2, ugt-33, C24H10.4, hum-1,
Y47D3A.21, rnh-1.0, nhr-74, C34D4.10, F42A10.9, C08B6.8, R08E3.2, gpla-1, ceh-81, swsn-4, nlp-78, T28F3.5, clec-171, fbxa-73, F17B5.10, F22E12.3, abf-1, ncbp-1, Y52E8A.6, hsd-3, hpo-36, abt-4, W03F9.11, F47G3.4, nep-1,
fipr-7, C16D9.6, wrt-2, pid-5, F53F4.1, scc-1, mec-8, acp-3, C31H5.7, mkk-4, scl-21, F56D5.9, fbxa-168, C06A5.12, ZK112.4, nucb-1, kcc-1, lec-3, efk-1, T23C6.4, hrg-9, T11F9.10, fbxa-28, F11E6.11, ZK783.3,
let-268, Y41E3.7, C53A5.13, pole-2, T12A7.2, C23F12.4, chil-25, F43G9.21, cutl-5, twk-43, clec-184, ess-2, R01B10.2, nhr-244, srd-56, srg-64, F56D6.13, K02G10.5, fbxb-71, F42A9.7, BAH-4, F47F2.1, srg-9, amx-1, W02H5.5,
sulp-8, ZK105.3, T15B7.15, plpp-1.1, C33C12.4, C38D9.13, F09F9.5, bicd-1, F22E5.7, gpa-3, srbc-41, D2007.2, str-238, C45G9.10, H05L14.1, srw-72, nanp-1, lgc-57, F47B8.5, T12E12.6, ttr-16, fbxb-14, skpo-1, lurp-3, klp-3,
pqn-59, aap-1, gskl-1, srw-138, Y105C5A.1269, nas-1, gly-16, C25G4.7, Y57A10A.27, npr-23, tos-1, R10E8.8, T02G6.5, pgap-2, rbx-2, C53C7.3, hbs-1, dim-1, B0025.4, zhp-1, dct-5, atf-2, irk-1, best-4, btb-12,
nlp-10, C05E11.3, F19C7.3, E02H4.7, R05C11.4, T06A10.106, F17H10.1, T23G11.7, mogs-1, gegf-1, pag-3, F59A6.10, F46H5.7, efa-6, mpst-3, acl-7, str-171, C38C3.8, srdf-3, C18B10.6, F16G10.5, C08F8.13, F54A3.2, C31H5.5, ptrg-1,
best-19, C14E2.7, clec-61, nasp-2, F49E2.5, F21C10.6, F46B6.13, daf-22, F33C8.4, pitr-2, rsbp-1, ZK1240.4, ZK177.11, W04H10.6, tlp-1, alh-11, spl-1, col-36, F23H12.7, T20D4.17, ZC487.2, F38A1.11, 21ur-11429, C53D6.10, nspg-3,
H14N18.4, madf-5, fbxb-101, T05C1.2, ntl-9, F39F10.4, Y57A10C.8, F02C12.2, cyp-13A7, T05F1.15, spp-3, dna-2, C05D11.13, eyg-1, F54E4.3, F26A10.2, dss-1, Y66D12A.7, ceh-60, R193.2, acd-2, Y77E11A.16, B0416.10, T21H8.5, hil-6,
T25B9.5, nhx-8, F11C7.2, ZK686.3, osm-7, srlf-7, Y87G2A.25, sre-20, Y43F8B.24, F20D6.6, ubc-18, yars-1, pnc-1, C18D11.6, ech-9, C49F8.1, Y54G2A.27, Y105E8A.14, pkc-2, str-177, tbx-42, R07E4.1, F26A1.14, srh-130, C50H2.4,
phat-5, ZK858.2, T09D3.3, srbc-30, srh-214, Y14H12A.2, Y6G8.2, lgc-27, M01B2.12, F10E9.7, pqn-84, klo-2, end-3, T28F4.3, cpx-1, vha-1, fnci-1, T06E6.10, arp-11, W01D2.3, emb-30, pot-3, elof-1, K10G4.10, dhs-5,
cest-31, ZC513.2, clec-261, E02H9.9, hum-5, fubl-4, srj-33, cal-8, Y51H4A.936, nspg-9, acs-12, twk-29, tom-1, odr-1, C14A11.5, hgap-2, lin-42, ttc-36, ugt-7, dis-3, D1005.2, srh-212, T23F1.3, T22C1.9, dhc-1,
nsph-4.1, W05H5.2, drap-1, gtnt-37, Y67A10A.7, egl-10, sup-17, C16A3.5, F12F6.1, acp-6, swt-2, ncr-2, C32H11.11, F54F7.9, srxa-11, mcm-6, Y105C5B.9, D1044.4, F59H6.2, T13F3.9, F13H10.9, bca-1, R12C12.10, T13F2.4, F40E12.2,
C53B7.2, sdz-7, gsnl-1, R09H10.3, srx-120, ZK909.3, his-74, poml-4, C34F6.10, F41G3.5, T01C3.11, ins-3, gpx-6, Y55F3BR.10, nse-4, F13D12.3, gphr-1, F56C3.7, moma-1, F55A11.8, C38H2.3, fkb-8, Y73B3A.9, srh-169, ttc-7,
C24G6.8, F27D9.12, nspg-5, C04E12.10, rap-2, nabp-1, mog-7, T28D9.4, C06C3.9, srw-29, ZK105.6, T19E7.6, Y110A2AL.1, kcnl-1, F48G7.9, dct-18, sedl-1, lys-1, nhr-193, srh-268, nlp-69, mab-31, ugt-57, lonp-1, ifas-3,
psa-3, dnj-9, R09E10.10, F36H1.11, srd-40, C33F10.12, ZK1193.4, dhs-25, yop-1, flr-1, fkh-7, gld-2, str-253, T25E12.14, C16A3.6, M04C9.4, rcs-1, ceh-99, clec-247, T25E12.16, srz-103, ZK1240.9, fbxa-201, obr-1, D1025.11,
C18E9.8, Y6G8.8, C24H12.11, W08D2.11, C05C10.7, str-155, pals-10, F40F12.3, R05H5.3, ceh-33, F56H11.2, F20D6.1, H03E18.2, clec-112, sue-1, srt-4, unc-86, flh-3, phka-1, del-6, let-721, Y105C5A.9, C28D4.5, 2L52.1, epic-2,
C53A5.9, Y73F8A.36, cutl-28, C02B8.12, mog-5, F46H5.2, ccch-5, K07E1.1, ddx-27, F15A8.1, C54E4.1, str-165, arx-1, rga-3, C50B6.3, B0310.1, pqn-48, F28A10.5, faah-4, glb-5, ctsa-1.1, osta-3, pmp-1, T01D3.3, F10C1.8,
ZK218.7, C05E11.6, srj-57, grl-6, Y57G7A.6, tsp-17, twk-44, col-119, flcn-1, srt-3, sek-6, wrt-8, srd-18, Y43F11A.1, fbxa-38, Y38E10A.20, srz-79, srbc-19, lipl-4, M117.4, his-62, F36G9.7, C29F3.7, rplp-2.1, nhr-116,
W02H5.12, F46C5.2, gid-2, polq-1, C03B1.7, C01G10.17, hhat-2, nhr-203, T13H5.1, kin-4, smc-3, C25E10.5, C53D6.6, vps-25, Y105C5B.1, R07E3.1, rps-9, F46F5.13, cut-3, col-141, Y116F11A.6, F14H3.3, C34F6.5, C39D10.11, dbd-10,
clec-56, K10H10.4, F10G7.6, T01G5.7, rps-26, H12I13.1, C04E7.3, pfk-1.2, F38H4.3, Y71H2AM.12, lin-41, glam-5, mrps-18A, B0511.17, dlc-3, bre-4, C06A1.7, C44B7.7, srg-68, dnj-19, F59B1.10, F36H5.12, sri-12, Y92H12BR.7, ugt-52,
C56G2.5, qui-1, apa-2, W04A4.2, C27C12.3, sru-42, try-10, T02D1.4, Y73E7A.3, che-2, Y40H7A.3, his-3, R07B1.9, F26D2.15, fbxa-6, W01A11.1, K01D12.7, npr-38, tlk-1, srg-40, ZC168.2, K07A12.8, cdr-2, dab-1, srd-39,
lpr-4, fbxa-160, ztf-1, pgp-5, pals-20, F58B4.2, clec-233, K11E4.1, fbxa-143, M03E7.1, dbd-2, T17H7.7, paqr-2, R05G9.3, K09H11.15, C27D8.3, lrp-2, Y11D7A.10, W07G4.8, pwp-1, srx-45, C50E3.13, cnk-1, C46C2.6, F40F12.9,
mpst-1, F22D3.5, B0228.7, F11A5.15, Y119D3B.21, mex-1, ttr-56, mtcl-1, gip-1, snf-1, oac-35, F55G11.6, pghm-1, phat-6, C54C8.12, try-12, ttr-28, Y9C9A.17, lpr-6, Y92H12BL.1, sur-7, W03G1.5, nol-9, str-116, col-156,
galt-1, trul-1, K10B4.1, gtnt-31, F09F7.5, F56C3.9, T15B7.10, srsx-32, K04D7.6, T03G6.1, spig-16, phdh-1, C16B8.3, F07E5.7, mcm-4, dlc-4, dcs-1, str-79, F44F4.10, F41C3.8, sri-27, T16H12.3, oac-27, tsp-19, nspb-11,
nte-1, sri-77, Y73F4A.2, F49D11.3, nep-3, sdz-4, mab-7, srbc-20, srx-4, sut-2, sftb-1, Y41D4B.4, R05A10.4, Y50C1A.2, cyp-13A5, T10B9.14, clc-30, H25K10.1, clec-51, T08B1.4, sec-6, F15E6.10, fbxa-35, K04F1.1, nssp-84,
E02H1.6, sri-9, cyk-7, D2045.5, pqn-18, T24C12.3, F31D4.8, srh-303, W02B3.3, H05C05.2, gcna-1, Y95B8A.4, gale-1, F10C1.1, K12C11.3, C49A9.10, W09G12.7, T24H10.4, Y76G2A.2, msp-50, F27E5.5, F16B12.6, srt-25, F31D5.6, srg-69,
C14A11.2, F16G10.15, clec-86, nssp-12, irld-48, ugt-21, nas-8, srx-137, C03F11.2, mob-2, eef-2, B0524.6, zzz-1, K01A2.12, F54D12.2, fmil-1, nhr-276, srh-17, ugt-5, cutl-16, F35B12.10, B0511.2, nas-7, fbxa-210, F36D1.8,
pssy-1, acdh-13, C34C6.2, nhr-60, srh-34, fbxc-8, str-69, srlf-2, ints-4, Y105C5B.5, lev-8, F11D11.6, nfki-1, Y73B3A.16, C56G2.15, pigu-1, C17B7.8, shw-1, clec-38, F13B12.4, lir-2, cyk-4, ppfr-4, C50F4.10, B0244.6,
cpna-3, Y24D9A.7, AH6.17, fbxa-21, T21E8.7, egas-2, C44B9.3, pes-8, mec-15, sas-1, bgnt-1.5, srv-3, H43I07.1, C30F8.3, gst-37, T23E1.2, pqn-83, C10A4.2, F09C12.8, srg-23, lrp-1, clec-151, srsy-1, Y39E4B.6, daf-5,
nhr-290, oac-11, vit-1, acs-2, hot-8, ZK180.8, B0281.5, srg-11, nas-2, fat-7, F16B3.3, hbl-1, sra-11, K11H3.8, nhr-19, ttm-1, san-1, unc-95, gst-35, Y75B8A.28, T04A11.1, rbm-25, str-38, Y39B6A.1, pqn-41,
duox-2, Y49G5A.1, K02E7.11, R08E3.3, nhr-45, srh-135, T13F2.6, sdz-33, Y43C5A.3, K02F6.1, arrd-18, ceh-74, elo-2, metl-5, R02F2.6, unc-59, Y69E1A.1, F13H6.5, C49C3.10, C11D2.3, col-48, C44B7.11, eakr-3, B0218.5, exos-4.1,
fbxb-41, alh-8, aass-1, aars-1, srbc-37, pnk-1, phy-2, C05G5.7, T08B1.1, sri-18, B0035.13, F36H9.7, clec-226, F59C6.16, str-125, srab-10, ttll-11, mes-1, lbp-7, let-858, K09F6.9, ubr-5, rhr-1, pqn-31, str-88,
emb-4, sago-1, ZC455.1, insc-1, cnnm-5, H16D19.3, K10H10.13, F55A12.6, Y6B3B.7, nape-1, dpf-7, srbc-61, tdrd-3, pdi-6, R07H5.9, nas-38, K08C7.6, nhr-31, Y73F8A.32, lin-3, fax-1, srh-51, F18E9.8, clec-102, his-66,
T02E9.6, aqp-8, F38A6.4, srx-5, srt-64, nhr-136, F57G4.10, srg-7, srh-31, H12D21.2, F38A1.15, E01A2.8, gpd-1, com-1, D1086.1, magi-1, lact-7, fbxc-23, rpb-10, F28B1.5, srpa-72, srt-11, nssp-8, B0353.1, phat-1,
gmeb-2, C02F5.10, tep-1, pck-2, str-48, fbxa-60, T24D5.3, ZK1290.10, F25H2.3, ppk-1, dmd-3, let-92, skr-5, F47B7.3, B0524.4, frm-2, abcf-1, ZK909.6, nspd-3, arrd-7, C29F9.6, F48A9.1, W01C8.5, R10E11.6, mrt-2,
stim-1, gcn-2, ZC239.6, nhr-118, hint-1, F41G4.8, oac-3, ccch-2, F52E1.2, ify-1, F54E2.1, ugt-41, F52C6.3, M110.10, CE7X_3.1, Y64H9A.1, ZC84.7, T16G12.8, F55A11.11, ZK632.2, pkhm-2, wee-1.3, acs-3, rps-10, ndc-80,
unc-25, C15H7.3, grsp-2, pstk-1, Y71F9AR.2, acbp-8, F45E1.4, Y43F8B.1, C03B1.3, C40A11.4, F32D8.15, C56E6.7, F21F3.4, F08D12.12, ints-1, lelo-4, pgp-1, tbx-43, srw-51, K04H8.2, gei-1, bbs-4, srx-64, etc-1, act-3,
blos-9, srt-45, fbxb-88, F47B10.5, ZK637.15, tcc-1, srj-20, unc-47, unc-77, T27A1.3, mrp-2, T07D4.2, C46C2.5, ZK909.7, 21ur-9334, T10D4.1, F58G1.7, mom-5, T26H5.4, lpd-3, ent-2, col-63, K09F6.7, pfut-1, hpo-28,
chtb-1, Y22D7AR.7, str-245, W05F2.4, srsx-28, Y6D1A.1, F58F12.2, Y106G6H.14, C40H1.8, nhr-250, mup-4, fbxa-200, enol-1, K03A11.5, glr-5, Y57G11C.14, Y71A12B.25, C44C1.1, R05A10.8, txt-3, srp-7, F23B2.10, tmbi-4, C17B7.3, erp-44.3,
C02G6.3, mec-2, T25F10.4, D1022.3, bli-6, K02D10.1, W07G1.7, F28B3.10, rab-7, cyn-12, F52C9.3, F19G12.8, gpa-4, acox-1.6, kbp-2, rpl-28, fbxa-84, srlf-15, F10E9.4, snrp-3, flp-17, rme-1, fbxa-120, nhr-56, wee-1.1,
Y116A8C.49, vig-1, F17C8.6, sma-9, bah-2, T25G12.2, H01M10.2, C02F5.13, Y69A2AR.28, sdz-28, W04E12.3, set-31, nas-22, mstr-1, twk-36, Y18D10A.4, trpa-2, gsp-1, C09G9.8, lron-7, nhr-55, nspf-1, fbxc-16, C06A1.6, Y43F8C.16,
gadr-6, clec-125, Y57G7A.1, memb-2, ZK813.7, fbxa-29, clec-4, C32H11.3, cyp-37B1, C08F11.7, F09C6.15, F17B5.1, C50F4.6, lgc-20, acy-2, ubxn-5, mboa-4, ubh-1, srdf-2.1, rrsr-1, B0281.4, T01G1.2, chat-1, F47D12.6, C50E3.7,
Y45F10C.4, F56A11.4, F46B6.10, rab-14, cht-5, nep-8, Y62H9A.3, nhr-54, fbxc-54, ZK1307.8, F36H9.5, str-77, Y105C5A.24, atic-1, nhr-135, bckd-1A, T20D4.4, rpl-23A.1, W10D9.1, haps-1, srt-27, ctsa-4.1, Y50E8A.11, lin-37, nhr-162,
ZK1240.8, T20B5.2, srlf-34, cfap-36, nbet-1, Y54F10BM.20, hot-4, F08G12.11, Y64G10A.1, Y51B9A.8, T04B8.2, F07G6.10, arrd-24, hcp-6, C31A11.13, cdk-5, cid-1, ins-24, F45G2.9, B0035.3, C01G10.14, col-113, osm-12, srx-38, F41G3.6,
E02C12.6, ceh-14, K09E2.3, ZK470.4, ptr-21, wshc-2, cpn-4, nekl-4, Y26G10.6, dod-21, zig-13, F32A11.1, F49E12.10, srh-203, T19D12.6, C53B7.3, cnd-1, psme-4, clec-218, mltn-6, gst-18, fbxa-224, C42D4.13, Y94H6A.3, nspa-5,
srbc-84, mfsd-11, srh-282, fmo-3, hic-1, nhr-144, W03D8.10, mct-1, stn-2, nac-2, Y54E2A.7, F54F2.7, Y57G11C.51, Y113G7A.22, C32H11.4, F16H6.3, semo-1, ttr-45, ufbp-1, nstp-4, srx-117, H03G16.1, K05C4.8, clec-252, W04A8.6,
C30E1.7, T21E8.5, oma-2, srw-4, F54F7.10, fbxa-85, slcf-1, agns-1, Y39B6A.30, fbxc-2, srh-42, lact-3, amn-1, srx-114, nlp-80, K08E4.3, Y51H7BR.7, C29A12.1, zip-10, lpr-3, F16B12.7, ZC204.6, smut-1, rpl-15, F21G4.3,
F59A1.15, glc-2, C26F1.1, fbxa-112, K01A2.10, memi-1, pals-2, mecr-2, sdz-18, ifa-1, thum-1, col-139, B0546.3, M02D8.2, cof-2, strl-1, srm-3, C09E9.1, str-97, F23C8.8, cbs-1, C15F1.1, nadk-1, F46F5.5, C28A5.1,
C02E7.10, K08E4.7, B0478.3, D1046.4, nssp-77, F11D5.5, R08C7.8, F57B9.1, C26E6.1, set-5, rde-1, T20D4.11, T23B3.6, smex-1, F58F6.3, npp-12, wac-1.2, W06H8.6, zip-5, fbxb-100, sym-3, Y45F10B.8, lim-8, T03F6.3, sri-73,
T14B4.8, C04F12.7, egl-6, F26A1.4, 21ur-10290, vps-8, VC5.2, spr-1, C49A1.10, R05D3.9, C25A11.10, cyn-11, B0464.9, F59F4.3, aqp-7, cyp-35C1, T26H5.11, calf-1, vps-13A, F21H7.5, tag-276, F43C11.7, srg-17, tbc-18, pas-7,
T08B2.3, vpr-1, T10F2.2, C35D10.17, Y57E12AL.1, tbx-39, Y32B12C.1, F36D4.7, ttc-4, Y51H7C.1, rde-11, Y75B8A.10, M02E1.1, tmem-120, clh-5, str-109, tatn-1, ttr-36, T01G6.10, gcy-1, cyp-14A4, nte-2, rict-1, F36A2.3, F20E11.18,
aqp-11, fbxb-62, fbxb-84, tag-196, tol-1, C32A9.1, apn-1, tbck-1, R12B2.6, T10D4.7, dhhc-11, nspg-13, inpp-5K, sbp-1, eya-1, T08G3.7, Y71A12B.15, phaf-1, Y38E10A.22, Y51H4A.23, otub-1, C06A1.3, fbxb-60, T09A5.4, sip-1,
sir-2.1, lmd-3, ccar-1, letm-1, glb-33, B0252.1, fbxa-145, hlh-32, C49C3.8, rabr-1, srh-11, rsf-1, col-46, F58B3.6, Y49F6C.2, K02E2.6, spp-11, T26E3.8, mgl-2, C08G9.1, W08E12.5, pals-19, C41D11.4, B0393.8, C36C5.14,
ceh-57, K08C9.7, nubp-1, chil-2, Y116A8A.150, Y66D12A.3, Y75D11A.2, F15B9.10, C46A5.1, smcr-8, jkk-1, ZC581.3, rol-8, aak-1, cal-1, sto-1, srh-241, Y40C5A.4, T02G6.4, far-5, srh-113, F59A6.4, cest-3, F22H10.3, F37C4.6,
mtch-1, sra-30, sod-2, nhr-190, R01E6.7, tag-138, K02A2.1, sars-1, F47G9.4, C54E10.10, gpaa-1, nep-26, pdzd-8, srj-9, K02F6.7, Y38A10A.11, tag-293, K10G4.15, ZC506.1, C29F9.2, feh-1, fbxa-13, ocr-3, K06A5.3, C43F9.5,
T05A8.6, nhr-15, T16G1.6, pals-9, rab-19, C52D10.1, Y69E1A.5, sel-11, cblc-1, nmt-1, fbxb-37, F45H10.5, idi-1, nssp-58, bre-3, C04E7.1, F21D5.3, C15H11.10, srw-35, F46B6.5, T21H3.5, mig-22, flp-5, Y54E2A.10, F53F1.3,
spex-2, F11E6.10, slmp-1, klf-2, tsn-1, Y54G2A.19, Y62F5A.10, F11C1.10, his-25, adt-3, epac-1, dgk-5, pqn-35, F59E12.6, T11G6.2, cka-2, srx-54, T23F2.5, srx-42, glam-2, M01E11.1, col-147, math-30, nhr-8, nhr-59,
aly-3, F41G4.5, glb-8, C29E4.13, mltn-13, toca-2, F56F11.4, F23F12.12, him-18, clec-223, fbxb-117, srb-12, C17G1.5, dos-3, C31E10.5, clec-72, snr-5, Y116A8C.37, ncx-2, srg-27, hrg-3, K04F10.7, ZK1240.1, inx-6, lgc-8,
F36G3.2, F25D1.5, Y116A8A.6, F10D7.5, his-30, srx-35, C46A5.4, srbc-77, C01G12.7, B0454.8, srz-4, F09C6.16, spv-1, mct-5, F41G3.2, R12C12.5, ivd-1, hlh-10, dcaf-13, scrm-6, best-23, ears-1, C54E10.6, F13G3.6, C11G10.2,
F21C10.3, B0261.6, glt-6, efl-2, W08F4.12, sod-5, col-158, sdz-13, slc-36.5, sfxn-1.1, F34D6.1, lys-9, sdn-1, Y23H5B.2, T21B10.3, K10D2.5, wrt-7, nprl-3, F32D8.8, acs-6, avr-15, F40G12.5, nhr-214, wapl-1, sor-1,
C05D9.4, F35E12.10, sra-25, clec-46, acaa-2, D1022.4, Y39D8A.1, F54D12.10, farl-11, R13H9.6, ostf-4, K04G2.9, aprt-1, K01A2.9, srbc-7, ksr-2, nuaf-7, tsp-12, C49A9.4, ZC404.7, fbxb-39, pqn-51, K07H8.5, Y54G11A.17, grdn-1,
F37A4.6, Y69H2.1, peb-1, E01G6.2, R03H10.6, egrh-3, cyn-10, mdl-1, cht-4, srb-16, gon-14, hsp-12.6, attf-2, F59B2.3, nhr-205, F46F5.1, sdc-2, pigv-1, sup-46, F37C12.18, C54D10.9, swan-2, F35D2.3, W08A12.3, D1079.1,
C55A6.10, T26G10.8, ugt-43, F16B12.4, Y42A5A.1, mef-2, T27A8.7, idpp-13, C08A9.10, dscc-1, T26F2.1, C54F6.3, ctps-1, pac-1, ksr-1, mrp-5, W10G11.19, ckr-1, F19B10.11, nhr-35, C49H3.16, fipr-11, T13A10.2, sir-2.3, hlh-30,
enri-2, flp-27, cdk-2, str-196, rme-4, gpdh-2, htas-1, ins-38, Y113G7A.16, srh-154, srz-23, T21H3.1, B0563.18, F47B8.14, C49G7.7, cutl-22, H23N18.6, dac-1, clec-53, epic-3, F29C6.1, K02E11.4, spp-6, eak-3, zfyv-19,
F07A11.5, ZK354.3, mans-2, fbxb-75, scl-10, ZC15.5, ctg-2, Y57G11C.30, F21H12.2, T15B7.14, F21C10.11, irg-2, nhr-125, F13B12.1, ras-2, inx-7, abhd-5.2, K02F6.8, C14C6.5, zim-2, glb-14, srd-61, cln-3.1, catp-4, F58D5.2,
des-2, srbc-31, col-89, T25G12.6, F58E2.2, sulp-5, ttr-20, F42A10.6, C55A1.11, F43G9.8, clec-219, zig-7, F52G3.5, nhr-121, Y9D1A.2, T05C12.11, ttr-24, gbf-1, Y22D7AR.2, msrp-4, F44E5.3, aexr-1, dnc-6, Y45G12B.2, C23H5.11,
T02B11.6, prdx-6, sec-16A.2, piga-1, mec-19, R03G8.3, K06C4.7, Y38F1A.7, F20D6.11, F10G8.1, clpr-3, F08D12.7, gcy-15, vbh-1, Y57E12B.4, lgc-18, clc-9, nlp-31, F25F8.1, alh-7, Y37D8A.6, nsph-1.2, C31G12.1, dhs-3, M03A1.3,
nhr-254, fpn-1.3, idpa-2, gcy-22, clec-158, sru-24, C27F2.10, pbs-3, sra-23, cmt-1, C18E9.5, C49F5.3, str-1, srw-120, tag-353, prhg-1, T07D10.3, F23H12.3, asns-2, T27F6.6, C17C3.9, srw-58, prx-11, F28E10.5, F12F6.2,
R08F11.1, snrp-40.2, R11A5.6, inx-18, nhr-141, F46G10.2, apd-3, his-43, perm-4, tmem-189, sra-24, lad-2, srx-85, ptr-13, F32D1.11, Y38H6C.23, unk-1, C50D2.7, W02G9.4, mtm-9, T09E8.4, C54F6.12, nphp-4, col-187, oaz-1,
col-108, C08E3.13, ptpn-22, T27C10.8, lbp-8, Y45G12C.11, cest-32, pgp-6, K07D4.5, M28.10, T14A8.2, Y113G7B.15, C52G5.3, F37C12.10, fbxa-189, mec-5, nlp-20, F35B12.9, Y43C5B.3, acr-21, faah-6, ZK993.2, gldc-1, npr-45, sqd-1,
tgn-38, F21C10.4, D2024.5, R09F10.3, cas-2, Y59A8B.21, glna-3, snt-1, ZK484.6, nssp-87, lin-8, W01C9.2, C49C3.21, F37A4.4, oac-21, amx-2, srw-124, smcl-1, ugt-54, srh-283, str-61, Y65B4BR.1, C33F10.1, ZK622.5, spe-18,
sma-3, F36F2.2, syg-1, trpl-4, cyp-33E3, mod-5, spp-2, C53D6.11, fbxb-25, srab-13, uri-1, cyp-25A2, cyp-33E2, ttr-49, acr-25, rbg-1, C08F11.13, Y37H2A.18, rips-1, srw-101, spd-2, dnj-11, W06E11.1, F22F1.3, nekl-2,
M162.15, K07A12.5, K04A8.1, F07H5.13, F01E11.17, C33H5.1, Y55D5A.2, ttc-5, mboa-6, fbxl-2, nmy-1, B0395.3, osgn-1, srh-129, ttbk-3, flp-11, C18A3.3, str-267, srx-16, ZK896.4, abcf-2, C07E3.8, nhr-282, F26B1.1, Y69A2AR.18,
K08B4.5, cgt-3, K04A8.2, srtx-1, ttr-31, rde-3, rnp-9, itr-1, smoc-1, F41C3.7, fut-6, Y57G11A.5, cox-17, marc-6, cyp-35B1, B0303.16, F38B6.6, M110.3, srj-54, dhhc-4, srbc-1, spex-3, pzls-1, srw-8, R09F10.1,
fmo-2, Y67A10A.11, attf-6, ugt-16, ccch-1, odc-1, pis-1, mdt-19, his-64, C05A9.2, spe-54, unc-78, F46C8.1, srsx-30, alh-12, mask-1, imb-2, C44C10.11, K08E3.2, srab-12, M163.5, uncp-18, Y106G6E.1, Y54F10BM.3, Y82E9BR.1,
numr-2, C56A3.5, pgp-9, C16C10.13, dbd-20, F58F9.1, C48B6.10, igeg-2, C33A12.4, K08D8.10, nssp-83, ttr-29, srh-187, nhr-134, R10D12.6, slt-1, Y69A2AR.19, C45G3.4, pqn-25, disl-2, csn-4, mdf-2, math-16, Y18H1A.11, unc-31,
adt-2, Y41E3.6, Y48A6C.4, T12F5.2, ZK666.4, gcl-1, ugt-1, hen-1, fbxc-45, algn-14, eak-4, clec-90, T23G11.4, trpp-12, twk-1, ttll-5, T15B7.1, E02C12.9, F46F5.14, srh-75, ptr-19, Y54E2A.9, col-79, lpd-5, hpd-1,
E02H1.5, B0205.4, rol-1, srxa-7, ZK546.2, F16G10.3, F56H6.1, str-159, F26G1.10, aps-2, C14A4.13, C44C10.12, Y23B4A.1, pdhk-2, phat-8, D1005.4, R12B2.7, bus-10, sams-4, C09H5.7, K02B12.6, ced-10, cdap-2, K07F5.14, dhs-18,
C13A2.3, ZK1058.9, F28G4.3, F41C3.1, W03A5.2, Y56A3A.30, nhr-32, nsph-3.2, nhr-198, str-262, srh-24, C04A2.15, snr-7, srw-91, Y111B2A.27, F58H1.6, CC8.2, C40H1.7, bra-2, rpa-2, srd-23, dyf-3, cdk-12, srbc-39, Y105E8B.9,
tmed-12, gtnt-35, pri-1, sru-13, F16B12.1, ZK809.9, B0454.26, crp-1, T22D1.17, ZC449.7, ist-1, cnnm-2, spc-2, R151.4, gtnt-48, syx-5, F53C3.3, Y41E3.18, ZK180.5, serr-1, ZC581.10, srj-1, grd-1, unc-122, C32B5.15,
Y25C1A.8, C14B1.3, snx-13, ttr-4, K09C4.4, clec-196, pfd-2, K04C1.3, npr-39, T27E4.5, EEED8.2, gmeb-1, abu-6, nth-1, gpa-2, ensa-1, srr-1, Y41C4A.9, lact-4, F02E9.1, C33A12.19, C48B6.9, bus-28, oac-6, Y81B9A.4
